Organism: Saccharomyces cerevisiae
Source: YeastEnrichr library PPI Hubs BioGRID 2018
Set type: interaction partners of the named gene

Genes (484):
ABF1, ABF2, ACC1, ACT1, ACTR8, AI1, AIM4, AKL1, ALK1, AME1, APL5, APL6, APM3, APN1, ARO1, ARP2, ARP4, ARP7, ARP8, ARP9, ASE1, ASF1, ASF1A, ASF1B, ASG1,
ATG2, ATG26, ATG42, AZF1, BCP1, BDF1, BDF2, BDP1, BEM2, BMS1, BNR1, BOI2, BRE5, BRF1, BRR2, BUD20, BUR6, CAC2, CAF20, CBF5, CCR4, CCT2, CCT3, CCT5, CDC28,
CDC31, CDC33, CDC39, CDC53, CDC55, CDC73, CHC1, CHD1, CIN8, CKA1, CKA2, CKB1, CKB2, CKS1, CLA4, CMR1, CPA1, CPA2, CRZ1, CSE2, CSE4, CTK1, CYR1, DHH1, DIG1,
DNM1, DOT1, DSN1, DYN1, ECM21, ECM5, EFT1, EIS1, ENP2, EPL1, ERP2, ERV25, ESA1, ETT1, EXO5, FAA4, FAB1, FHL1, FKH1, FKS3, FOB1, FPR4, GAR1, GCD11, GCD6,
GCN1, GCN20, GCN5, GDE1, GGA2, GIS2, GLK1, GLY1, HAT1, HAT2, HDA1, HEM13, HHF2, HHO1, HHT1, HHT2, HIF1, HIR1, HIR2, HIS3, HMI1, HMO1, HMT1, HOS3, HPC2,
HRP1, HRR25, HSP104, HST3, HTA1, HTA2, HTB1, HTB2, HTL1, HTZ1, ICL1, ICS2, IES1, IES2, IES3, IES4, IES6, IGO1, IKI3, IMD4, IML1, INO4, INO80, IOC2, IOC3,
IOC4, IPI3, IRC20, IRC5, ISW1, ISW2, ITC1, JIP5, KAP123, KIN1, KRE33, KRI1, KRR1, LCD1, LDB7, LEO1, LGE1, LIP2, LRS4, LSM12, LYS20, MAC1, MAE1, MAK21, MAM33,
MCM1, MCM16, MCM2, MCM4, MCM5, MDS3, MED1, MED7, MED8, MIP1, MIS1, MMS22, MNN9, MOT1, MOT3, MPH1, MPT5, MRP7, MRPL10, MRPL13, MRPL17, MRPL35, MRPL36, MRPL7, MRX6,
MSB1, MSH6, MSI1, MTC1, MUS81, MYO4, NAB2, NAM7, NAP1, NASP, NAT4, NCB2, NET1, NHP10, NHP6A, NHP6B, NIP1, NMA111, NMD5, NOP13, NPL3, NPL6, NSI1, NTO1, NUC1,
OKP1, ORC1, ORC2, ORC3, ORC4, ORC5, ORC6, OTU1, PAA1, PAL1, PAN1, PAP2, PBP1, PCA1, PDB1, PDE2, PDP3, PDR1, PDR11, PFK1, PIM1, PMT1, POB3, PPN1, PRE10,
PRO1, PRP39, PRP8, PSD2, PSE1, PSH1, PSP2, PTP3, PUF2, PUF3, RAD16, RAD23, RAD27, RAD4, RAD52, RAD53, RAP1, RCL1, REA1, REB1, REF2, REG1, RET1, RFA1, RFA2,
RFA3, RFC1, RFC2, RFC3, RFC4, RFC5, RGC1, RGR1, RGT1, RIF1, RIM1, RLF2, RLP7, RPA135, RPA190, RPA43, RPA49, RPB10, RPB2, RPB5, RPB8, RPC10, RPC11, RPC17, RPC19,
RPC25, RPC31, RPC34, RPC37, RPC40, RPC53, RPC82, RPD3, RPF2, RPL10, RPL13B, RPL15A, RPL16A, RPL20A, RPL30, RPL38, RPL7B, RPN1, RPN10, RPO21, RPO26, RPO31, RPP0, RPS10A, RPS11A,
RPS3, RPS4A, RPS8A, RPS9A, RPS9B, RQC2, RRN10, RRN5, RRN9, RSC1, RSC2, RSC3, RSC30, RSC4, RSC58, RSC6, RSC8, RSC9, RSE1, RSP5, RTG2, RTG3, RTT101, RTT102, RTT106,
RTT109, RVB1, RVB2, RVS161, RXT2, SAM1, SAM50, SAS2, SBP1, SCM3, SDA1, SEC1, SEC28, SEC3, SEN15, SET2, SET5, SFH1, SGM1, SIN3, SIP5, SIR2, SIR3, SIR4, SKO1,
SKT5, SLA1, SLF1, SLX8, SMC3, SMC6, SNF11, SNF12, SNF2, SNF5, SNF6, SNR128, SNR30, SNR4, SNU114, SNX41, SOK1, SPB4, SPC110, SPC29, SPT10, SPT15, SPT16, SPT21, SPT6,
SPT7, SRB2, SRB5, SRM1, SRO9, SRP40, SSB2, SSD1, SSF1, STB4, STE6, STH1, SUB2, SUI2, SUM1, SVF1, SWI1, SWI3, SWI5, SWP82, TAE1, TAF1, TAF14, TAO3, TDP1,
TEC1, TEL1, TFC3, TFC6, TFC8, THP1, TIF34, TIF35, TIF4631, TIF4632, TOA2, TOF2, TOM1, TOP1, TOP2, TOR1, TRI1, TSC11, TUB2, TUM1, TUP1, UAF30, UBP3, ULP1, UME1,
UME6, UPC2, URA2, URN1, USO1, UTP20, UTP22, VID27, VID30, VIP1, VPS13, VPS75, VTH2, XRN1, YAP1, YAP1801, YCR043C, YFR006W, YGL039W, YGR130C, YJL113W, YKU70, YKU80, YLR278C, YMR050C,
YMR114C, YNG1, YNK1, YOR142W-B, YPK2, YPL150W, YTA7, ZDS1, ZIP1

Gene set: HHF1
